Organism: Caenorhabditis elegans
Source: Alliance of Genome Resources curated wild-type expression

Genes expressed here (12):
- pnc-1 (nicotinamidase): (Nematoda Life Stage, in situ reporter) PMID:24753121
- ptr-10 (SSD domain-containing protein): (Nematoda Life Stage, in situ reporter) PMID:18508862
- dpy-31 (Zinc metalloproteinase dpy-31): (Nematoda Life Stage, in situ reporter) PMID:20109220
- inx-12 (Innexin-12): (Nematoda Life Stage, in situ reporter) PMID:19621339
- inx-8 (Innexin-8): (Nematoda Life Stage, in situ reporter) PMID:19621339
- wrt-6 (Warthog protein 6 N-product): (Nematoda Life Stage, in situ reporter) PMID:10523520
- ets-4 (Transcription factor ets-4): (Nematoda Life Stage, in situ reporter) PMID:11175356
- gsp-4 (Serine/threonine-protein phosphatase PP1-delta): (Nematoda Life Stage, in situ reporter) PMID:12670516
- lev-8 (AcetylCholine Receptor): (Nematoda Life Stage, in situ reporter) PMID:15773900
- npr-10 (G-protein coupled receptors family 1 profile domain-containing protein): (Nematoda Life Stage, in situ reporter) PMID:34465863
- itx-1 (InTestinal NeureXin-like): (Nematoda Life Stage, in situ reporter) PMID:21055481
- inx-13 (Innexin): (Nematoda Life Stage, in situ reporter) PMID:19621339

Structure: ILsoDL
Inner labial socket
Identifier: WBbt:0004521
Parent terms: is a IL socket cell; part of IL sensillum dorsal left; part of anterior ganglion (ant)
